GO term: small-subunit processome
Species: Schizosaccharomyces pombe
Database: Gene Ontology annotations
Description: A large ribonucleoprotein complex that is an early preribosomal complex. In S. cerevisiae, it has a size of 80S and consists of the 35S pre-rRNA, early-associating ribosomal proteins most of which are part of the small ribosomal subunit, the U3 snoRNA and associated proteins.
Identifier: GO:0032040
Synonyms: small subunit processome; SSU processome
Parent terms: is a preribosome; is a nuclear protein-containing complex; part of nucleolus
Aspect: cellular component
Evidence codes: IBA biological aspect of ancestor; IDA direct assay; IEA electronic annotation; ISO sequence orthology

Genes annotated directly (16):
- dip2 (U3 snoRNA associated protein Dip2): part of, IDA PMID:36423630; IBA; IEA
- fib1 (fibrillarin): part of, IDA PMID:36423630; IBA; IEA
- imp4 (U3 snoRNP-associated protein Imp4): part of, IBA; IEA
- nan1 (U3 snoRNP-associated protein Nan1): part of, IDA PMID:36423630; IEA
- nop56 (U3 snoRNP protein Nop56): part of, IDA PMID:36423630; IEA; IBA
- nop58 (U3 snoRNP protein Nop58): part of, IDA PMID:36423630; IEA; IBA
- pwp2 (U3 snoRNP-associated protein Utp1): part of, IDA PMID:36423630; IBA; IEA
- sof1 (U3 snoRNP-associated protein Sof1): part of, IDA PMID:36423630; IBA
- utp10 (U3 snoRNP-associated protein Utp10): part of, IDA PMID:36423630; IBA
- utp13 (U3 snoRNP-associated protein Utp13): part of, IDA PMID:36423630; IEA
- utp18 (putative CGI-48 family protein): part of, IDA PMID:36423630; IBA
- utp21 (U3 snoRNP-associated protein Utp21): part of, IDA PMID:36423630; IEA; IBA
- utp4 (U3 snoRNP protein Utp4): part of, IDA PMID:36423630; IBA
- utp5 (U3 snoRNP-associated protein Utp5): part of, ISO; IEA
- utp7 (U3 snoRNP-associated protein Utp7): part of, IDA PMID:36423630; IBA; IEA
- utp8 (protein Utp8): part of, IDA PMID:36423630

Genes annotated directly: part of, ISO (5):
dhx37, hca4, rps2, utp15, utp16

Genes annotated directly: part of, IBA (22):
- enp2 (rRNA processing protein Enp2)
- rcl1 (rRNA processing protein)
- utp25 (U3 associated protein Utp25)
- bfr2 (traub family ribosome biogenesis protein)
- mpp10 (U3 snoRNP-associated protein Mpp1)
- snu13 (U3 snoRNP-associated protein Snu13)
- imp3 (U3 snoRNP-associated protein Imp3)
- utp3 (U3 snoRNP-associated protein Utp3)
- nat10 (rRNA/tRNA cytidine N-acetyltransferase)
- mis3 (rRNA-processing protein Mis3)
- utp22 (Nrap domain-containing protein)
- SPOM_SPBC4.02C (rRNA methyltransferase)
- bms1 (GTP-binding protein Bms1)
- lcp5 (U3 snoRNP-associated protein Lcp5)
- noc4 (Mak21 family protein)
- utp20 (U3 snoRNP protein Utp20)
- rps13 (40S ribosomal protein uS15)
- rrp5 (U3 snoRNP-associated protein Rrp5)
- rrp9 (U3 snoRNP-associated protein Rrp9)
- utp6 (U3 snoRNP-associated protein Utp6)
- rps7 (40S ribosomal protein eS7)
- mra1 (18S rRNA pseudouridine methyltransferase Mra1)

Genes annotated directly: part of, IEA; IBA (5):
utp11, utp23, nop14, utp24, utp14
